# endoplasmic reticulum membrane

Organism: Drosophila melanogaster
Source: Gene Ontology annotations
Aspect: cellular component
Evidence codes: EXP inferred from experiment; IBA biological aspect of ancestor; IC inferred by curator; IDA direct assay; IEA electronic annotation; IGI genetic interaction; IMP mutant phenotype; ISM sequence model; ISS sequence or structural similarity; NAS non-traceable author statement; TAS traceable author statement

The lipid bilayer surrounding the endoplasmic reticulum.

Genes annotated directly (158):
- Alg11: is active in, ISS; IBA | located in, IEA
- Alg12: is active in, IC; IBA | located in, ISS; IEA
- Alg3: is active in, ISS | located in, EXP PMID:9373138; IEA
- Alg7: is active in, ISS | located in, IEA
- Alg9: is active in, IC; IBA | located in, IEA
- app: located in, EXP PMID:18719403; IEA
- Arl1: is active in, IGI with ninaE PMID:21693198
- atl: is active in, IDA PMID:25407413; IDA PMID:37633267 | located in, EXP PMID:19341724; IDA PMID:19633650; IEA
- ATP6AP2: located in, EXP PMID:20579883; EXP PMID:23292348; IDA PMID:29995586; IEA
- Baldspot: is active in, IBA | located in, ISS; IEA; ISM PMID:17666430
- beta4GalNAcTB: located in, EXP PMID:19139268; EXP PMID:21598021; IEA
- Catsup: is active in, IDA PMID:38670102; IBA
- Cds: is active in, IBA | located in, EXP PMID:26791243; IEA
- CG10470: is active in, IBA | located in, IEA; ISS
- CG11007 (uncharacterized protein): is active in, IBA; ISS PMID:41175374
- CG11200: is active in, IC
- CG2065: is active in, IDA PMID:19520149
- CG2070: is active in, IDA PMID:19520149
- CG30491: is active in, IDA PMID:19520149
- CG30495: is active in, ISS
- CG31460: located in, NAS PMID:25940448
- CG33303 (uncharacterized protein): located in, NAS PMID:25940448; IEA
- CG33774: located in, NAS PMID:25940448; IEA
- CG3842: is active in, IDA PMID:19520149
- CG43167: located in, ISM PMID:39903197
- CG5157: is active in, ISS
- CG6230: is active in, IBA | located in, IEA; ISS PMID:12058017
- CG7840: is active in, ISS | located in, ISS; IEA
- CG8320: is active in, IDA PMID:38381787; IBA | located in, IEA
- CG9662: located in, NAS PMID:25940448; ISS
- Cnep1r1: is active in, IDA PMID:34313336
- Cnep1r2: is active in, ISS PMID:34313336
- cni: is active in, IBA | located in, IDA PMID:16396907; IEA
- Cnx99A (Calnexin 99A): is active in, IBA | located in, IDA PMID:22099462; IEA
- cold: located in, EXP PMID:21423573; IEA
- crc: located in, IDA PMID:27693235
- Dad1: located in, NAS PMID:25940448; IDA PMID:27693235; IEA
- Dd: is active in, IDA PMID:34313336 | located in, ISS
- Dpm2: located in, IEA; ISS
- Efr: is active in, IDA PMID:19948734; IBA | located in, IEA
- EMC1 (ER membrane protein complex subunit 1): located in, NAS PMID:31263175; IEA
- EMC10: located in, NAS PMID:31263175; IEA
- EMC2A: located in, NAS PMID:31263175; IEA
- EMC2B (ER membrane protein complex subunit 2B): located in, NAS PMID:31263175; IEA
- EMC3: located in, NAS PMID:31263175
- EMC4: located in, NAS PMID:31263175; IEA
- EMC5: located in, NAS PMID:31263175; IEA
- EMC6: located in, NAS PMID:31263175; IEA
- EMC7: located in, NAS PMID:31263175
- EMC8-9 (ER membrane protein complex subunit 8/9): located in, NAS PMID:31263175; IEA
- Erk7: located in, IDA PMID:21847093
- Esyt2: is active in, IDA (part of presynapse) PMID:28882990; IBA
- Fitm: is active in, IBA | located in, IEA; ISS PMID:18160536
- GAA1: is active in, IDA PMID:33496978 | located in, NAS PMID:33496978
- GlcT: located in, IDA PMID:15210713
- heix: located in, IDA PMID:25530181
- hob: located in, IDA PMID:34415038; IEA
- jagn: is active in, IBA | located in, IDA PMID:17389229; IEA
- kud: is active in, IBA | located in, NAS PMID:25940448; IDA PMID:28716842; IEA
- Mctp (Multiple C2 domain and transmembrane region protein): located in, IDA PMID:28485711; IEA
- meigo: is active in, IBA | located in, IDA PMID:23624514; IEA
- Mgstl: is active in, ISS | located in, IEA
- ninaA: located in, IDA PMID:22099462
- ORMDL (Orosomucoid 1-like): located in, IEA; ISS
- Ost48: located in, NAS PMID:25940448; IEA; ISS
- OstDelta: located in, NAS PMID:25940448; IEA
- Ostgamma: located in, NAS PMID:25940448; ISS; IEA
- p115: located in, EXP PMID:12876273; IEA
- Parp16: located in, IMP PMID:27874829; IEA
- phtm: located in, EXP PMID:15350618; IEA
- PIG-A: located in, NAS PMID:29484956; ISS PMID:12655644
- PIG-C: located in, NAS PMID:29484956; ISS
- PIG-F: is active in, IBA | located in, NAS PMID:29484956; IDA PMID:30266758; IEA
- PIG-G: is active in, IBA | located in, NAS PMID:29484956
- PIG-H: located in, NAS PMID:29484956; ISS
- PIG-K: located in, NAS PMID:33496978
- PIG-M (Phosphatidylinositol glycan anchor biosynthesis class M): located in, NAS PMID:29484956; ISS; IEA
- PIG-N: is active in, IBA | located in, IDA PMID:30266758; IEA
- PIG-O: is active in, IBA | located in, NAS PMID:29484956; IDA PMID:30266758; IEA
- PIG-P: located in, NAS PMID:29484956
- PIG-Q: located in, NAS PMID:29484956; ISS PMID:12655644
- PIG-S: is active in, IDA PMID:33496978 | located in, NAS PMID:33496978; IEA
- PIG-T: is active in, IDA PMID:33496978 | located in, NAS PMID:33496978
- PIG-U: is active in, IDA PMID:33496978 | located in, NAS PMID:33496978; IEA
- PIG-V: is active in, IBA | located in, ISS; IEA; ISS PMID:22575127
- PIG-X (Phosphatidylinositol glycan anchor biosynthesis class X): located in, NAS PMID:29484956; IEA; ISS
- por: located in, NAS PMID:8985181; IEA
- Rdh1: is active in, IDA PMID:19520149 | located in, IDA PMID:35132760
- rho-5: is active in, IBA | located in, IDA PMID:21439629; IEA
- rt: located in, IDA PMID:16219785; IDA PMID:19969597; IEA
- Rtnl1: is active in, IDA PMID:31757972; IDA PMID:37633267; IBA | located in, IEA
- Rtnl2: is active in, IDA PMID:31757972 | located in, IEA
- S (Star): is active in, IBA | located in, IDA PMID:17304216; IEA
- Sec16: located in, IDA PMID:18614796
- Seipin (seipin): is active in, IDA PMID:24807223; IBA | located in, EXP PMID:21533227; IDA PMID:27564575; IEA
- SERCA: is active in, IDA PMID:24807223; IDA PMID:28399403 | located in, EXP PMID:23970561; IEA
- SMSr: is active in, IBA | located in, IDA PMID:19506037; IEA
- Spase12: located in, NAS PMID:23573290; ISS; IEA
- Spase22-23: located in, NAS PMID:23573290; ISS; IEA
- Spase25: located in, NAS PMID:23573290; ISS; IEA
- SPoCk: located in, IDA PMID:16609144
- Sras: is active in, IBA | located in, IEA; ISS
- SREBP: located in, IDA PMID:9632664; IEA
- SrpRalpha: is active in, IBA | located in, IDA PMID:8360279; ISS; IEA
- Start1: colocalizes with, IBA
- Stim: located in, TAS
- Sting: is active in, IBA | located in, IDA PMID:30119996; IEA
- Stt3A: located in, NAS PMID:25940448; IEA
- Stt3B: located in, NAS PMID:25940448; IEA
- sturkopf: located in, EXP PMID:23525007; IEA
- superdeath: located in, IDA PMID:32047096
- sws: is active in, IDA PMID:15772346; IDA PMID:18945896 | located in, IEA
- Tango11: located in, IDA PMID:16452979; IEA
- Tmem43: located in, IDA PMID:35869176; IEA
- Trc8: located in, EXP PMID:12032852; IEA
- Trp1: is active in, IDA PMID:37633267; IC PMID:7957091; IBA | located in, IEA
- tw: located in, IDA PMID:16219785; IDA PMID:19969597; IEA
- twr: located in, NAS PMID:23573290; IEA
- Ugt301D1: is active in, ISM PMID:33815151
- Ugt302C1: is active in, ISM PMID:33815151
- Ugt302E1: is active in, ISM PMID:33815151
- Ugt302K1: is active in, ISM PMID:33815151
- Ugt303A1: is active in, ISM PMID:33815151
- Ugt303B1: is active in, ISM PMID:33815151
- Ugt303B2 (UDP-glycosyltransferase family 303 member B2): is active in, ISM PMID:33815151
- Ugt303B3: is active in, ISM PMID:33815151
- Ugt304A1: is active in, ISM PMID:33815151
- Ugt305A1: is active in, ISM PMID:33815151
- Ugt307A1: is active in, ISM PMID:33815151
- Ugt316A1: is active in, ISM PMID:33815151
- Ugt317A1: is active in, ISM PMID:33815151
- Ugt35A1: is active in, ISM PMID:33815151
- Ugt35B1 (UDP-glycosyltransferase family 35 member B1): is active in, ISM PMID:33815151
- Ugt35C1: is active in, ISM PMID:33815151
- Ugt35D1: is active in, ISM PMID:33815151
- Ugt35E1: is active in, ISM PMID:33815151
- Ugt35E2: is active in, ISM PMID:33815151
- Ugt36A1: is active in, ISM PMID:33815151
- Ugt36D1: is active in, ISM PMID:33815151
- Ugt36E1: is active in, ISM PMID:33815151
- Ugt36F1: is active in, ISM PMID:33815151
- Ugt37A1: is active in, ISM PMID:33815151
- Ugt37A2: is active in, ISM PMID:33815151
- Ugt37A3: is active in, ISM PMID:33815151
- Ugt37B1: is active in, ISM PMID:33815151
- Ugt37C2: is active in, ISM PMID:33815151
- Ugt37D1: is active in, ISM PMID:33815151
- Ugt37E1: is active in, ISM PMID:33815151
- Ugt49B1: is active in, ISM PMID:33815151
- Ugt49B2: is active in, ISM PMID:33815151
- Ugt49C1: is active in, ISM PMID:33815151
- Ugt50B3: is active in, ISM PMID:33815151
- Vap33: is active in, IDA PMID:39271061; IBA | located in, IEA
- wls: located in, EXP PMID:16678096; EXP PMID:18160348; IDA PMID:18193032; EXP PMID:18193037; 2 more
- wol: is active in, IBA | located in, IDA PMID:21199819; IEA
- xit: is active in, IBA | located in, IDA PMID:24681004; IEA
- Xport-A: located in, IDA PMID:22099462
- Xport-B: located in, IDA PMID:26456832

Genes annotated directly: located in, IEA (177):
Cyp4d21, Sec63, spo, CG5885, Cyp4e2, Jheh1, CG13426, Jheh2, CG32640, Use1, CG11588, Cyp309a2, Cyp6t1, Cyp28d2, CG34194, CG11961, Cyp6d4, ifc, Cyp4g1, Slmap, Cyp4ac1, Cyp9f3, Cyp4s3, CG13920, KdelR,
Cyp6g2, Tmx3, Cyp4ac2, Cyp4p1, Cyp4d14, CG6665, Cyp6v1, CG9257, ksh, nero, Ire1, Cyp309a1, Cyp312a1, Arv1, Cyp4c3, Cisd2, Pdzd8, Cyp6a8, Alg-2, CG10062, Cyp6a21, sotv, Cyp6a14, Sec24AB, Sc2,
Sec24CD, Cpr, Cyp6a16, PEK, Cyp6a2, CG8042, Fa2h, CG30043, CG32641, botv, Cyp308a1, Cyp317a1, Sec61beta, Cyp4e1, Cyp6a17, Cyp310a1, Cyp9c1, Cyp304a1, CG5447, Cyp6u1, Cyp4ac3, Taz, Cyp4d20, Cyp9b1, Psn,
CG43783, Cyp18a1, CG13160, CG5742, CG42658, RIC-3, Jheh3, CG3408, Bet1, Syx18, Cyp4p3, Cyp6a23, Cyp316a1, mol, Tapdelta, Cyt-b5, CG10073, S1P, SppL, Sec61gamma, Cyp6a19, Cyp6d5, Cyp6a22, Uxs, Cyp318a1,
eca, Hmt-1, schlank, Cyp313a5, CG8860, Cyp9b2, Tmem214, CG42853, Cyp6w1, Icmt, CG30047, CG34293, Sec23, Cyp313a2, Cyp4e3, Cyp313a1, Cyp4ae1, Alg2, CG12107, l(3)80Fg, Cyp9h1, Cyp6a9, Cyp28a5, l(1)G0320, Cyp6d2,
Cyp311a1, Cyp305a1, CG30049, Sec13, aln, spi, Cyp4ad1, Cyp9f2, Cyp303a1, Atg2, CG10051, Cyp4p2, Cyp313a3, CG5861, Lnpk, Cyp28c1, Alg1, Spp, Cyp4d2, CG17270, Sec61alpha, Cyp313b1, CG33012, SsRbeta, Cyp4d1,
CG9416, CG7071, CG32276, CG32022, CG33177, Cyp28d1, Vamp7, Cyp49a1, Cyp313a4, sip3, CG10081, Sec20, oxt, CG7130, Cyp4d8, Cyp6g1, Cyp4aa1, Sec31, CG33178, ttv, Cyp6a13, Sar1, CG5554, Cyp6t3, CG31678,
Cyp6a20, Cyp6a18

Genes annotated directly: is active in, IBA | located in, IEA (31):
- SCAP (SREBP cleavage activating protein)
- ste24a (prenyl protease type I)
- mdy (midway)
- CG5969 (uncharacterized protein)
- Dgat2 (Diacylglycerol O-acyltransferase 2)
- CG9175 (uncharacterized protein)
- Ero1L (Endoplasmic reticulum oxidoreductin-1-like)
- CG8112 (uncharacterized protein)
- CG4907 (uncharacterized protein)
- Itpr (Inositol 1,4,5,-trisphosphate receptor)
- CG10674 (uncharacterized protein)
- CG4972 (uncharacterized protein)
- Sec22 (Secretory 22)
- eloF (elongase F)
- Hacd1 (3-hydroxyacyl-CoA dehydratase 1)
- ste24c (ste24c prenyl protease type I)
- Hacd2 (3-hydroxyacyl-CoA dehydratase 2)
- CG1924 (uncharacterized protein)
- CG5342 (uncharacterized protein)
- Cnx14D (Calnexin 14D)
- CG6790 (uncharacterized protein)
- GramD1B (GRAM domain containing 1B)
- PIG-Z (Phosphatidylinositol glycan anchor biosynthesis class Z)
- CG13978 (uncharacterized protein)
- Hmgcr (HMG Coenzyme A reductase)
- Yif1 (Yip1-interacting factor 1)
- ste24b (ste24b prenyl protease type I)
- CG7011 (uncharacterized protein)
- CG13887 (uncharacterized protein)
- CG1371 (uncharacterized protein)
- fan (farinelli)

Genes annotated directly: is active in, IBA (92):
- alt (aluminum tubes)
- Arl6IP1 (ADP-ribosylation factor-like 6 interacting protein 1)
- bbc (bb in a boxcar)
- bond (james bond)
- Calr (Calreticulin)
- CG10165 (uncharacterized protein)
- CG10337 (uncharacterized protein)
- CG11162 (uncharacterized protein)
- CG13077 (uncharacterized protein)
- CG13078 (uncharacterized protein)
- CG13829 (uncharacterized protein)
- CG14511 (uncharacterized protein)
- CG15111 (uncharacterized protein)
- CG15531 (uncharacterized protein)
- CG15814 (uncharacterized protein)
- CG15880 (uncharacterized protein)
- CG16904 (uncharacterized protein)
- CG17593 (uncharacterized protein)
- CG17821 (uncharacterized protein)
- CG17883 (uncharacterized protein)
- CG1840 (uncharacterized protein)
- CG18609 (uncharacterized protein)
- CG1998 (uncharacterized protein)
- CG2076 (uncharacterized protein)
- CG30008 (uncharacterized protein)
- CG30156 (uncharacterized protein)
- CG30177 (uncharacterized protein)
- CG30379 (uncharacterized protein)
- CG3061 (uncharacterized protein)
- CG31141 (uncharacterized protein)
- CG31522 (uncharacterized protein)
- CG31523 (uncharacterized protein)
- CG32069 (uncharacterized protein)
- CG33110 (uncharacterized protein)
- CG33116 (uncharacterized protein)
- CG3328 (uncharacterized protein)
- CG33673 (uncharacterized protein)
- CG34430 (uncharacterized protein)
- CG3500 (uncharacterized protein)
- CG3592 (uncharacterized protein)
- CG42359 (uncharacterized protein)
- CG5326 (uncharacterized protein)
- CG5510 (uncharacterized protein)
- CG5539 (uncharacterized protein)
- CG6527 (uncharacterized protein)
- CG6660 (uncharacterized protein)
- CG7149 (uncharacterized protein)
- CG7218 (uncharacterized protein)
- CG7573 (uncharacterized protein)
- CG7872 (uncharacterized protein)
- CG7990 (uncharacterized protein)
- CG8534 (uncharacterized protein)
- CG8630 (uncharacterized protein)
- CG9458 (uncharacterized protein)
- CG9459 (uncharacterized protein)
- CG9706 (uncharacterized protein)
- CG9743 (uncharacterized protein)
- CG9747 (uncharacterized protein)
- cnir (cornichon related)
- Desat1 (Desaturase 1)
- Desat2 (Desaturase 2)
- Elo68alpha (Elongase 68alpha)
- Elo68beta (Elongase 68beta)
- Elovl7 (ELOVL fatty acid elongase 7)
- ergic53 (ergic53)
- ERp44 (Endoplasmic reticulum protein 44)
- Fad2 (Fad2)
- Fatp1 (Fatty acid transport protein 1)
- Fatp2 (Fatty acid transport protein 2)
- Fatp3 (Fatty acid transport protein 3)
- Hpd (4-hydroxyphenylpyruvate dioxygenase)
- Hrd3 (HMG-coA reductase degradation 3)
- Kdsr (3-ketodihydrosphingosine reductase)
- l(2)k05819 (lethal (2) k05819)
- Lfg (Lifeguard)
- Mics1 (Mitochondrial morphology and cristae structure 1)
- Nmda1 (N-methyl-D-aspartate receptor-associated protein)
- Papst2 (PAPS transporter 2)
- Recs1 (Recs1)
- ReepA (Receptor expression enhancing protein A)
- SelG (Selenoprotein G)
- SelT (Selenoprotein T)
- sit (stuck in traffic)
- sll (slalom)
- stas (Stasimon)
- Svip (small VCP interacting protein)
- Tango1 (Transport and Golgi organization 1)
- TRAM (TRAM)
- Ufl1 (UFM1 specific ligase 1)
- Vti1a (Vesicle transport through interaction with t-SNAREs 1a)
- wfs1 (wolfram syndrome 1)
- Zip99C (Zinc/iron regulated transporter-related protein 99C)

Genes annotated directly: located in, ISS; IEA (20):
- PIG-Wa (Phosphatidylinositol glycan anchor biosynthesis class W a)
- Ddrgk1 (DDRGK domain containing 1)
- Saysd1 (SAYSVFN motif domain containing 1)
- Alg10 (ALG10 alpha-1,2-glucosyltransferase)
- Surf4 (Surfeit 4)
- Rheb (Ras homolog enriched in brain)
- alpha-Man-Ib (alpha-Mannosidase class I b)
- Pss (Phosphatidylserine synthase)
- Vkor (Vitamin-K epoxide reductase)
- Alg14 (ALG14, UDP-N-acetylglucosaminyltransferase subunit)
- LPCAT (Lysophosphatidylcholine acyltransferase)
- CG5823 (uncharacterized protein)
- PGAP1 (Post-GPI attachment to proteins 1)
- CG3566 (uncharacterized protein)
- PIG-L (Phosphatidylinositol glycan anchor biosynthesis class L)
- SrpRbeta (Signal recognition particle receptor beta)
- VhaAC45 (Vacuolar H[+] ATPase AC45 accessory subunit)
- Sac1 (Sac1 phosphatase)
- PIG-Wb (Phosphatidylinositol glycan anchor biosynthesis class W b)
- Sply (Sphingosine-1-phosphate lyase)

Genes annotated directly: located in, ISS (13):
- CG10761 (uncharacterized protein)
- CG16781 (uncharacterized protein)
- CG4960 (uncharacterized protein)
- CG9855 (uncharacterized protein)
- Tmtc3 (Transmembrane O-mannosyltransferase targeting cadherins 3)
- CG10383 (uncharacterized protein)
- Tmtc4 (Transmembrane O-mannosyltransferase targeting cadherins 4)
- phtf (phtf)
- CG6870 (uncharacterized protein)
- shams (shams)
- CG31937 (uncharacterized protein)
- CG17991 (uncharacterized protein)
- Pld3 (Phospholipase D family member 3)

Genes annotated directly: is active in, IBA | located in, ISS; IEA (15):
BI-1, CG1941, CG1946, CG3149, Der-1, Der-2, Dolk, Dpm3, GCS1, gny, jp, Membrin, PGAP2, Tango14, Xxylt

Genes annotated directly: is active in, IBA | located in, ISS (7):
- CG10029 (uncharacterized protein)
- CG1317 (uncharacterized protein)
- CG6659 (uncharacterized protein)
- Dpm1 (Dolichyl-phosphate mannosyltransferase subunit 1)
- MFS16 (Major Facilitator Superfamily Transporter 16)
- Tmtc1 (Transmembrane O-mannosyltransferase targeting cadherins 1)
- Tmtc2 (Transmembrane O-mannosyltransferase targeting cadherins 2)

Shown not to apply (1):
- PIG-B (Phosphatidylinositol glycan anchor biosynthesis class B): located in, IMP PMID:30266758

Complexes and other annotated entities (11):
- Endoplasmic reticulum membrane complex, EMC2A variant: located in, NAS PMID:31263175
- Endoplasmic reticulum membrane complex, EMC2B variant: located in, NAS PMID:31263175
- Glycosylphosphatidylinositol-mannosyltransferase I complex: located in, NAS PMID:29484956
- Glycosylphosphatidylinositol-N-acetylglucosaminyltransferase complex: located in, NAS PMID:29484956
- Glycosylphosphatidylinsitol ethanolamine-phosphate transferase II complex: located in, NAS PMID:29484956
- Glycosylphosphatidylinsitol ethanolamine-phosphate transferase III complex: located in, NAS PMID:29484956
- GPI-anchor transamidase complex: located in, NAS PMID:33496978
- Oligosaccharyltransferase A complex: located in, NAS PMID:25940448
- Oligosaccharyltransferase B complex: located in, NAS PMID:25940448
- POMT1-POMT2 O-mannosyltransferase complex: located in, IDA PMID:19969597
- Signal peptidase complex: located in, NAS PMID:23573290

Further genes annotated to more specific terms (17):
Ufd1, bif, SclB, CG8237, Npl4, THADA, RpS26, fwd, Alg13, CG12010, Sec71, CG33061, TER94, CG4239, CG30389, RyR, SclA

Identifier: GO:0005789
Synonyms: ER membrane
Parent terms: is a organelle membrane; part of nuclear outer membrane-endoplasmic reticulum membrane network; part of endoplasmic reticulum subcompartment
Child terms with annotated genes: glycosylphosphatidylinositol-N-acetylglucosaminyltransferase (GPI-GnT) complex (5); ER ubiquitin ligase complex (1); signal peptidase complex (4); oligosaccharyltransferase complex (11); rough endoplasmic reticulum membrane (15); dolichyl-phosphate-mannose-protein mannosyltransferase complex (2); sarcoplasmic reticulum membrane (7); VCP-NPL4-UFD1 AAA ATPase complex (4); Derlin-1 retrotranslocation complex (1); extrinsic component of endoplasmic reticulum membrane (1); GPI-anchor transamidase complex (5); UDP-N-acetylglucosamine transferase complex (3); EMC complex (10); lumenal side of endoplasmic reticulum membrane (2); cytoplasmic side of endoplasmic reticulum membrane (10); endoplasmic reticulum tubular network membrane (2); perinuclear endoplasmic reticulum membrane (1)
